microRNA set: neuron projection
Species: Homo sapiens
Database: miEAA, miRPathDB GO Cellular component mature

microRNAs (14):
hsa-miR-1-3p, hsa-miR-1287-5p, hsa-miR-222-3p, hsa-miR-4706, hsa-miR-487a-3p, hsa-miR-574-5p, hsa-miR-5787, hsa-miR-6132, hsa-miR-6825-5p, hsa-miR-6836-5p, hsa-miR-6867-5p, hsa-miR-7704, hsa-miR-9-5p, hsa-miR-99b-3p
